Organism: Xenopus tropicalis
Source: Alliance of Genome Resources disease annotations
Evidence codes: IEA electronic annotation

Associated genes (2):
- arid1a (AT-rich interaction domain 1A): implicated via orthology, IEA based on ARID1A (Hsa), osa (Dme)
- arid1b (AT-rich interaction domain 1B): implicated via orthology, IEA based on osa (Dme)

Disease: Coffin-Siris syndrome 2
A Coffin-Siris syndrome that has material basis in an autosomal dominant mutation of the ARID1A gene on chromosome 1p36.11.
Identifier: DOID:0070044
Synonyms: ARID1A-RELATED BAFOPATHY; ARID1A-RELATED CONDITION; autosomal dominant mental retardation 14; CSS2; INTELLECTUAL DISABILITY, AUTOSOMAL DOMINANT 14; MRD14
Parent terms: is a Coffin-Siris syndrome
